oxaloacetate tautomerase activity
Danio rerio, Gene Ontology annotations

Catalysis of the reaction: oxaloacetate = enol-oxaloacetate.

Identifier: GO:0050163
Parent terms: is a intramolecular oxidoreductase activity, interconverting keto- and enol-groups
Aspect: molecular function
Evidence codes: IEA electronic annotation

Genes annotated directly (1):
- fahd2a (fumarylacetoacetate hydrolase domain containing 2A): enables, IEA
